Organism: Homo sapiens
Source: CellMarker 2.0
Tissue: Artery
Condition: normal

Marker genes (1):
- CEACAM8 (CEA cell adhesion molecule 8): reported as CD66b; experiment (PMID 32114386)

Cell type: Granulocyte, Artery
Cell Ontology: CL:0000094
Papers: Interactions between neutrophil extracellular traps and activated platelets enhance procoagulant activity in acute stroke patients with ICA occlusion. EBioMedicine 2020 (PMID 32114386)
